Organism: Gallus gallus
Source: Gene Ontology annotations
Aspect: cellular component
Evidence codes: IEA electronic annotation

Genes annotated directly (1):
- MPP4 (membrane palmitoylated protein 4): located in, IEA

GO term: rod spherule
A specialized neuron projection which is the site of synaptic transmission produced by retinal rod cells. Rod spherules are small round enlargements of the axon (3-5 micrometers diameter) or even extensions of the cell body.
Identifier: GO:0044317
Synonyms: rod cell spherule; rod photoreceptor spherule
Parent terms: is a neuron projection
